Organism: Mus musculus
Source: Alliance of Genome Resources disease annotations
Further genes annotated only to more specific terms: 2699
Evidence codes: IEA electronic annotation; TAS traceable author statement

Associated genes (3):
- B4galt1 (UDP-Gal:betaGlcNAc beta 1,4- galactosyltransferase, polypeptide 1): implicated, TAS (B4galt1<tm1Shur>) PMID:9013935
- Esr1 (estrogen receptor 1 (alpha)): implicated via orthology, IEA based on ESR1 (Hsa)
- Pcsk1 (proprotein convertase subtilisin/kexin type 1): implicated, TAS (Pcsk1<em2Irli>) PMID:35245347

Disease: endocrine system disease
A disease of anatomical entity that is located in endocrine glands which secretes a type of hormone directly into the bloodstream to regulate the body.
Identifier: DOID:28
Synonyms: diseases of endocrine system; DISORDER OF ENDOCRINE SYSTEM; endocrine disease; endocrine diseases; endocrine system diseases
Parent terms: is a disease of anatomical entity
Child terms with annotated genes: autoimmune disease of endocrine system (255); endocrine-cerebro-osteodysplasia syndrome (1); proprotein convertase 1/3 deficiency (1); alopecia, neurologic defects, and endocrinopathy syndrome (1); parathyroid gland disease (62); gonadal disease (599); pancreas disease (729); liver disease (1238); thyroid gland disease (289); pituitary gland disease (95); thymus gland disease (3); Dwarfism (146); Endocrine Gland Neoplasms (1019); Endocrine Bone Diseases (53); diabetes mellitus (1092); adrenal gland disease (90)
